16948840-Table2
Homo sapiens, Harmonizome dataset GeneSigDB Published Gene Signatures

Study: PMID:16948840
Link: http://genesigdb.org/genesigdb/signaturedetail.jsp?signatureId=16948840-Table2
Set type: PubMedID
Association: gene-PubMedID associations by PubMedID of publication reporting gene signature
Measurement: association by data aggregation

Genes (17):
- ACOT8 (acyl-CoA thioesterase 8)
- REM1 (RRAD and GEM like GTPase 1)
- HSPA1A (heat shock protein family A (Hsp70) member 1A)
- SF3B1 (splicing factor 3b subunit 1)
- AADAC (arylacetamide deacetylase)
- TRPC4AP (transient receptor potential cation channel subfamily C member 4 associated protein)
- SLC5A3 (solute carrier family 5 member 3)
- CDK2 (cyclin dependent kinase 2)
- SPANXA1 (sperm protein associated with the nucleus, X-linked, family member A1)
- DDIT3 (DNA damage inducible transcript 3)
- SAMD4B (sterile alpha motif domain containing 4B)
- GJD2 (gap junction protein delta 2)
- PMP22 (peripheral myelin protein 22)
- EIF4B (eukaryotic translation initiation factor 4B)
- SLC13A3 (solute carrier family 13 member 3)
- SPSB3 (splA/ryanodine receptor domain and SOCS box containing 3)
- FN1 (fibronectin 1)
